Organism: Caenorhabditis elegans
Source: WormEnrichr library GO Biological Process AutoRIF Predicted zscore
Set type: genes predicted for the term from their co-expression with genes already linked to it

Genes (200):
ntl-2.2, pqn-59, F23D12.2, F26G1.1, cku-70, lex-1, lin-36, klp-19, npp-15, tim-1, hcp-4, oops-1, mcm-4, rme-2, memi-1, gsox-1, cbd-1, xnd-1, Y43E12A.3, C27D9.1, nasp-2, ergo-1, kca-1, mcm-3, luc-7L3,
T24D1.3, chs-1, zwl-1, psme-4, nmy-2, R119.1, plk-3, mrp-4, puf-11, unc-71, uba-2, ppm-1.D, T16G12.6, tlk-1, npp-8, npp-14, plk-1, dut-1, memi-3, pod-1, rict-1, mut-7, nos-1, gld-4, isw-1,
npp-7, zyg-9, C50F2.2, mcm-2, sinh-1, C06A1.4, W06B4.1, wee-1.3, usp28, cye-1, ubxn-6, hira-1, elli-1, egg-1, hsr-9, rod-1, mcm-10, F19B10.5, rif-1.1, Y65A5A.2, crml-1, taf-6.2, pold-1, puf-3, mex-1,
F31F6.3, spt-16, zif-1, Y34D9A.7, npp-21, Y48G1C.8, hrde-1, mex-5, C50B6.3, egg-6, hcp-1, C50E3.5, memi-2, meg-4, F45F2.10, apc-17, lotr-1, ced-3, nemp-1, sun-1, ubr-5, F31F6.2, tbc-2, smc-4, arid-1,
D1044.6, hpo-40, sin-3, hat-1, T19B4.5, ints-1, glh-3, F53F8.5, ima-2, mre-11, mip-1, srgp-1, K11H3.4, Y57A10A.31, cpg-1, wago-1, kin-4, rmh-1, dna-2, wdr-5.3, cgh-1, zyg-12, K09E3.7, W04A8.6, top-2,
msh-6, imb-2, sumv-1, drp-1, egg-2, npp-10, usp-4, puf-5, rnp-8, orc-1, usip-1, gld-3, T07C4.3, F56C9.6, C08F8.3, rcor-1, glp-1, F31F6.1, icp-1, npp-9, R07B7.2, sep-1, ect-2, imb-3, him-6,
rpn-2, gla-3, pole-1, meg-1, Y73B3A.1, F54E12.2, spd-5, rga-3, gpa-16, citk-2, par-3, athp-1, C01F1.6, F33E11.3, him-1, scc-1, puf-8, sas-1, npp-3, ztf-20, par-4, msh-2, ari-1.4, F56C9.10, klc-1,
K12D12.5, efl-1, smc-6, M106.2, ubq-1, daz-1, nefr-1, H04D03.2, parp-1, mip-2, Y53F4B.9, ifet-1, npp-6, trcs-2, cpb-3, pgap-1, ufd-3, mrp-7, dgtr-1, gon-4, sqv-5, snpc-4, ani-1, Y56A3A.16, Y77E11A.7

Set: nuclear pore organization (GO:0006999)
